cardiac septum morphogenesis
Canis lupus familiaris, Gene Ontology annotations

The process in which the anatomical structure of a cardiac septum is generated and organized. A cardiac septum is a partition that separates parts of the heart.

Identifier: GO:0060411
Synonyms: heart septum morphogenesis
Parent terms: is a anatomical structure morphogenesis; part of cardiac chamber morphogenesis; part of cardiac septum development
Child terms with annotated genes: outflow tract septum morphogenesis (16); foramen ovale closure (1); ventricular septum morphogenesis (21); atrial septum morphogenesis (10)
Aspect: biological process
Evidence codes: IEA electronic annotation

Genes annotated directly: involved in, IEA (5):
- BMP7 (bone morphogenetic protein 7)
- HAND1 (heart and neural crest derivatives expressed 1)
- HEY2 (hes related family bHLH transcription factor with YRPW motif 2)
- JAG1 (jagged canonical Notch ligand 1)
- NOTCH1 (notch receptor 1)

Further genes annotated to more specific terms (30):
- ACVR1 (activin A receptor type 1)
- ADAMTS19 (ADAM metallopeptidase with thrombospondin type 1 motif 19)
- BMP4 (bone morphogenetic protein 4)
- BMPR1A (bone morphogenetic protein receptor type 1A)
- BMPR2 (bone morphogenetic protein receptor type 2)
- CITED2 (Cbp/p300 interacting transactivator with Glu/Asp rich carboxy-terminal domain 2)
- ENG (endoglin)
- FGF8 (fibroblast growth factor 8)
- GATA4 (GATA binding protein 4)
- GATA6 (GATA binding protein 6)
- HEYL (hes related family bHLH transcription factor with YRPW motif like)
- ID2 (inhibitor of DNA binding 2)
- ISL1 (ISL LIM homeobox 1)
- NOG (noggin)
- NOTCH2 (notch receptor 2)
- NRP2 (neuropilin 2)
- PROX1 (prospero homeobox 1)
- SEMA3C (semaphorin 3C)
- SLIT3 (slit guidance ligand 3)
- SMAD4 (SMAD family member 4)
- SMAD6 (SMAD family member 6)
- SMAD7 (SMAD family member 7)
- SOX11 (SRY-box transcription factor 11)
- SOX4 (SRY-box transcription factor 4)
- TBX2 (T-box transcription factor 2)
- TBX20 (T-box transcription factor 20)
- TGFB2 (transforming growth factor beta 2)
- TGFBR2 (transforming growth factor beta receptor 2)
- ZFPM1 (zinc finger protein, FOG family member 1)
- ZFPM2 (zinc finger protein, FOG family member 2)
